Organism: Xenopus tropicalis
Source: Alliance of Genome Resources disease annotations
Evidence codes: IEA electronic annotation

Associated genes (1):
- stag2 (STAG2 cohesin complex component): implicated via orthology, IEA based on STAG2 (Hsa)

Disease: Mullegama-Klein-Martinez syndrome
A syndromic X-linked intellectual disability characterized by global developmental delay with impaired intellectual development and poor speech and commonly associated with ear abnormalities, hearing loss, and dysmorphic facial features that has material basis in heterozygous or hemizygous mutation in the STAG2 gene on chromosome Xq25.
Identifier: DOID:0111845
Synonyms: MKMS; NEDXCF; X-linked neurodevelopmental disorder with craniofacial abnormalities
Parent terms: is a syndromic X-linked intellectual disability; is a X-linked recessive disease; is a Craniofacial Abnormalities
